Organism: Homo sapiens
Source: Rat Genome Database disease ontology annotations
Evidence codes: EXP inferred from experiment; IAGP association of genotype and phenotype; ISS sequence or structural similarity; TAS traceable author statement

Genes annotated directly (3):
- GJC2 (gap junction protein gamma 2): IAGP from ClinVar PMID:15192806
- PLP1 (proteolipid protein 1): EXP from CTD PMID:18571143; IAGP from OMIM; IAGP PMID:10425042; 3 more
- RAG1 (recombination activating 1): IAGP from ClinVar PMID:25741868

Disease: Pelizaeus-Merzbacher disease
A hypomyelinating leukodystrophy characterized by impaired myelin formation, nystagmus, spastic quadriplegia, ataxia, and developmental delay that has material basis in mutation in the PLP1 gene on chromosome Xq22.
Identifier: DOID:3210
Synonyms: Cockayne Pelizaeus Merzbacher Disease; diffuse familial brain sclerosis; HLD1; hypomyelinating leukodystrophy 1; PMD; sudanophilic leukodystrophy
Parent terms: is a hypomyelinating leukodystrophy; is a X-linked recessive disease
